Aliivibrio fischeri MJ11: curated Gene Ontology annotations
Source: UniProt-GOA
Evidence codes: ISS sequence or structural similarity

glycerol metabolic process (biological process, GO:0006071)
- glpK (Glycerol kinase): involved in, ISS

glycerol kinase activity (molecular function, GO:0004370)
- glpK: enables, ISS

ribonucleoside triphosphate phosphatase activity (molecular function, GO:0017111)
- VFMJ11_0572 (Inosine/xanthosine triphosphatase): enables, ISS

transaldolase activity (molecular function, GO:0004801)
- tal (Transaldolase): enables, ISS
